Organism: Mus musculus
Source: Gene Ontology annotations
Aspect: cellular component
Evidence codes: EXP inferred from experiment; IBA biological aspect of ancestor; IDA direct assay; IEA electronic annotation; IEP expression pattern; IMP mutant phenotype; ISO sequence orthology; ISS sequence or structural similarity

Genes annotated directly (217):
- Abhd17b: located in, IDA PMID:27307232
- Abhd17c: located in, IDA PMID:27307232
- Abi1: is active in, ISO | located in, IEA; ISO
- Abi3: located in, ISS
- Ablim1: is active in, IDA (part of forebrain) PMID:19455133; IEP (part of forebrain) PMID:19455133 | located in, IDA PMID:17114649
- Adam10: located in, IDA (part of CNS neuron (sensu Vertebrata); part of hippocampus) PMID:17301176
- Adcy1: located in, IDA PMID:18448650
- Adcy8: located in, IDA PMID:17335981; IEA
- Add2: is active in, IBA | located in, IDA PMID:17114649
- Add3: is active in, IBA | located in, IDA PMID:17114649
- Adgra1: is active in, EXP (part of glutamatergic synapse; part of hippocampal formation) PMID:28935861; IDA (part of glutamatergic synapse; part of hippocampal formation) PMID:28935861; IBA
- Adgrb1: is active in, IBA | located in, IDA PMID:23595754; IDA PMID:23782696; IEA; ISO
- Als2: is active in, IDA (part of glutamatergic synapse; part of hippocampal formation) PMID:17093100; IMP (part of glutamatergic synapse; part of hippocampal formation) PMID:17093100 | located in, IDA (part of CNS neuron (sensu Vertebrata); part of brain) PMID:17093100
- Ank2 (ankyrin 2, brain): located in, IDA PMID:17114649
- Ank3: is active in, IDA PMID:33398084
- Arf1: is active in, ISO | located in, ISS; IEA
- Arfgap1: located in, IDA PMID:17114649
- Arhgap32 (Rho GTPase activating protein 32): is active in, IBA; ISO | located in, EXP PMID:12531901; IDA PMID:27609886; IEA
- Arhgap33: is active in, IBA; ISO
- Arhgap44: is active in, IBA; ISO; IEA
- Arhgef2: located in, IDA PMID:17114649
- Arhgef9: located in, IDA PMID:27609886; IEA
- Atp1a1: located in, IDA PMID:17114649
- Aurka: is active in, IDA (part of glutamatergic synapse; part of hippocampal formation) PMID:11980711; IEP (part of glutamatergic synapse; part of hippocampal formation) PMID:11980711
- Bcr: is active in, IBA | located in, IDA PMID:25331951; IEA
- Bmpr2: located in, IDA PMID:17114649
- Bnip3: located in, IDA PMID:17114649
- Bsn: located in, IDA PMID:17114649
- Cabp1: is active in, IBA | located in, ISO
- Cacng5 (calcium channel, voltage-dependent, gamma subunit 5): located in, ISS; ISO; IEA
- Cacng8: located in, IDA PMID:21172611
- Caln1: located in, IMP PMID:37355986
- Camk1: is active in, IBA; ISO
- Camk2a: is active in, IBA; ISO | located in, IDA PMID:17114649; ISS; IEA; ISO
- Camk2b: is active in, IBA; ISO | located in, IDA PMID:17114649
- Camk2g: is active in, IBA | located in, IDA PMID:17114649
- Camk2n1: located in, IDA (part of CNS neuron (sensu Vertebrata); part of brain) PMID:17350603; IEA
- Cap2: located in, IDA PMID:17114649
- Capzb: is active in, IDA (part of Schaffer collateral - CA1 synapse) PMID:20545768; IDA (part of hippocampal mossy fiber to CA3 synapse) PMID:20545768
- Casp3: is active in, IDA (part of glutamatergic synapse; part of hippocampal formation) PMID:21151119; IEP (part of glutamatergic synapse; part of hippocampal formation) PMID:21151119
- Cd200: is active in, IDA PMID:27565350
- Clstn1: located in, IDA PMID:24613359
- Clstn2: located in, IDA PMID:24613359
- Clstn3: located in, IDA PMID:24613359
- Cnih2: located in, IDA PMID:21172611; IEA
- Cnksr2: located in, IDA PMID:17114649; IEA
- Comt: is active in, IMP PMID:24658585
- Cpeb3: located in, EXP PMID:17024188; IEA
- Cpeb4: located in, IDA PMID:17024188; IEA
- Cript: located in, ISS
- Crtac1: is active in, IDA (part of glutamatergic synapse; part of hippocampal formation) PMID:33658590
- Ctnna2 (catenin alpha 2): located in, IDA PMID:17114649
- Ctnnd2 (catenin delta 2): is active in, IBA; ISO | located in, IDA PMID:17114649
- Dapk1 (death associated protein kinase 1): is active in, IDA (part of glutamatergic synapse; part of hippocampal formation) PMID:20141836
- Dbn1 (drebrin 1): is active in, IDA (part of glutamatergic synapse; part of cerebral cortex) PMID:17559090
- Dclk1: located in, IDA PMID:17114649
- Dgcr8: is active in, IDA (part of glutamatergic synapse; part of hippocampal formation) PMID:22897173; IEP (part of glutamatergic synapse; part of hippocampal formation) PMID:22897173 | located in, IDA PMID:22897173
- Dgki: located in, ISS; IEA; ISO PMID:21119615
- Disc1: is active in, IBA; IEA; ISO | located in, IDA PMID:18983980; EXP PMID:22072671; IEA
- Dlg1: located in, IDA (part of CNS neuron (sensu Vertebrata); part of hippocampus) PMID:17301176; ISS; IEA; ISO
- Dlg2: is active in, IDA PMID:29490264 | located in, IDA PMID:17114649; IDA (part of neuron) PMID:26609151; ISS; IEA; 1 more
- Dlg4: is active in, IDA PMID:22922712; IDA PMID:29490264 | located in, IDA PMID:15317856; IDA PMID:15748150; IDA PMID:17018287; IDA (part of brain) PMID:17093100; 14 more
- Dlg5 (discs large MAGUK scaffold protein 5): is active in, IDA (part of glutamatergic synapse; part of brain) PMID:25232112; IEP (part of glutamatergic synapse; part of brain) PMID:25232112 | located in, IDA PMID:25232112; IEA
- Dlgap1: located in, IDA PMID:17114649; IDA PMID:21558424; IEA | part of, IMP PMID:21558424
- Dlgap3: located in, IEA; ISO
- Dmtn: located in, IDA PMID:17114649
- Dnajc6: is active in, IBA | located in, IDA PMID:17114649
- Dnm1l: located in, EXP PMID:31603426; IEA
- Dpysl2: is active in, IDA (part of Schaffer collateral - CA1 synapse) PMID:27249678; IEP (part of Schaffer collateral - CA1 synapse) PMID:27249678; IMP (part of Schaffer collateral - CA1 synapse) PMID:27249678
- Drosha: is active in, IDA (part of glutamatergic synapse; part of hippocampal formation) PMID:22897173; IEP (part of glutamatergic synapse; part of hippocampal formation) PMID:22897173 | located in, IDA PMID:22897173
- Drp2: is active in, ISO; IEA | located in, ISS; IEA
- Dst (dystonin): located in, IDA PMID:17114649
- Dtnbp1 (dystrobrevin binding protein 1): is active in, IDA (part of Schaffer collateral - CA1 synapse) PMID:16980328; IDA (part of hippocampal mossy fiber to CA3 synapse) PMID:16980328; IDA (part of hippocampal formation) PMID:16980328 | located in, IDA PMID:16980328; IEA; ISO
- Dvl1: is active in, IDA (part of glutamatergic synapse; part of hippocampal formation) PMID:21670302; IEP (part of glutamatergic synapse; part of hippocampal formation) PMID:21670302 | located in, ISO; IEA
- Eef2k: is active in, IBA; ISO; IEA
- Egln1: is active in, IDA (part of glutamatergic synapse; part of hippocampal formation) PMID:26972007; IEP (part of glutamatergic synapse; part of hippocampal formation) PMID:26972007
- Eif3a: is active in, EXP (part of hippocampal formation) PMID:25211037; IDA (part of hippocampal formation) PMID:25211037
- Eif3e (eukaryotic translation initiation factor 3, subunit E): is active in, EXP (part of hippocampal formation) PMID:25211037; IDA (part of hippocampal formation) PMID:25211037
- Eif4g2: is active in, EXP (part of hippocampal formation) PMID:25211037; IDA (part of hippocampal formation) PMID:25211037
- Epb41l1: located in, IDA PMID:17114649
- Epb41l3: located in, IDA PMID:17114649
- Eps8: is active in, ISO | located in, IDA (part of cerebellar granule cell; part of cerebellum) PMID:17018287; IEA
- Fabp5: located in, IDA PMID:29531087; IEA
- Fam81a: located in, EXP PMID:30735723; IDA PMID:38452102; IEA; ISO
- Fbxo45: located in, IDA PMID:19996097
- Frmpd4: is active in, IDA (part of glutamatergic synapse; part of hippocampal formation) PMID:22561452; ISO
- Fyn: located in, IMP (part of dendrite; part of hippocampal pyramidal neuron) PMID:20655099; ISO; IEA
- Gap43: is active in, IBA | located in, IDA PMID:17114649
- Gng3 (guanine nucleotide binding protein (G protein), gamma 3): located in, IDA PMID:17114649
- Gphn (gephyrin): located in, IDA PMID:27609886; IEA
- Gpr50: located in, EXP PMID:19699797; IEA; ISO
- Gria1: located in, IDA PMID:12628184; IDA (part of brain) PMID:15601948; IDA PMID:21172611; ISO
- Gria2: located in, IDA (part of brain) PMID:15601948; ISO
- Grik1 (glutamate receptor, ionotropic, kainate 1): located in, IDA (part of brain) PMID:21734292; IDA PMID:24069373
- Grik2 (glutamate receptor, ionotropic, kainate 2 (beta 2)): located in, IDA (part of brain) PMID:21734292
- Grin1: is active in, IDA PMID:29490264 | located in, IDA PMID:15317856; IDA PMID:15748150; IDA PMID:24069373
- Grin2a: is active in, IDA PMID:21664258 | located in, IDA PMID:17114649; IDA (part of neuron) PMID:26609151; ISO
- Grin2b: is active in, IDA PMID:21664258; IDA PMID:29490264 | located in, IDA PMID:15748150; IDA PMID:16190898; IDA PMID:17114649; IDA (part of brain) PMID:21880917; 3 more
- Grip1: is active in, ISO | located in, ISS; IEA; ISO
- Grip2: is active in, ISO | located in, IEA; ISO
- Grk2: is active in, ISO | located in, ISO
- Grk3: is active in, ISO | located in, ISO
- Grm1: located in, IDA (part of cerebellum) PMID:15579147
- Grm3: located in, IDA (part of cerebellum) PMID:15579147
- Gsk3b: is active in, IDA (part of glutamatergic synapse; part of cerebral cortex) PMID:20111716 | located in, IDA PMID:17114649
- Hip1r: located in, ISS PMID:12650982
- Homer1: is active in, IDA PMID:21664258; IBA; ISO | located in, IDA PMID:21558424; IEA; ISO | part of, IMP PMID:21558424; IMP PMID:21664258
- Homer2: is active in, IDA (part of glutamatergic synapse; part of cerebral cortex) PMID:24530450; IDA (part of glutamatergic synapse; part of hippocampal formation) PMID:24530450; IBA | located in, IEA
- Homer3: is active in, IDA (part of glutamatergic synapse; part of cerebellum) PMID:24530450; IDA (part of glutamatergic synapse; part of hippocampal formation) PMID:24530450; IBA | located in, IDA (part of Purkinje cell; part of cerebellum) PMID:18480293; IEA
- Hspa8: is active in, ISO | located in, ISO; IEA
- Igsf9b: located in, IEA; ISO
- Inpp4a: is active in, IDA (part of glutamatergic synapse; part of striatum) PMID:20463662; IEP (part of glutamatergic synapse; part of striatum) PMID:20463662; IMP (part of glutamatergic synapse; part of striatum) PMID:20463662; IBA | located in, IDA PMID:20463662; IEA
- Insyn1: is active in, IBA | located in, IDA PMID:27609886; IEA
- Insyn2a: is active in, IBA | located in, IDA PMID:27609886; IEA
- Iqsec1: located in, EXP PMID:20547133; IEA
- Iqsec3: located in, IDA PMID:27609886; IEA
- Itpr1: located in, IDA (part of cerebellum) PMID:15579147
- Kalrn: is active in, IBA; ISO
- Kcnab2: located in, IDA (part of hippocampal neuron) PMID:24211303
- Klhl17: located in, ISS; IEA
- Kpna1: is active in, IDA (part of glutamatergic synapse; part of forebrain) PMID:15603742; IDA (part of glutamatergic synapse; part of hippocampal formation) PMID:15603742; IEP (part of glutamatergic synapse; part of forebrain) PMID:15603742; IEP (part of glutamatergic synapse; part of hippocampal formation) PMID:15603742
- Kpna2: is active in, IDA (part of forebrain) PMID:15603742; IEP (part of forebrain) PMID:15603742
- Lrp4: located in, ISS (part of forebrain); ISO; IEA
- Lrrc7: is active in, IBA | located in, IDA PMID:39256359; IEA; ISO
- Lzts3 (leucine zipper, putative tumor suppressor family member 3): is active in, ISO | located in, ISS; IEA; ISO
- Macf1: located in, IDA PMID:17114649
- Magi2: is active in, ISO | located in, ISS; ISO
- Map1a (microtubule-associated protein 1 A): is active in, ISO | located in, IDA PMID:17114649
- Map1b: located in, IDA PMID:17114649
- Map2: located in, IDA PMID:17114649
- Map3k7: located in, IDA PMID:17114649
- Map4: located in, IDA PMID:17114649
- Mapk10: located in, IDA PMID:17114649
- Mapk8ip2: located in, IDA PMID:21048139
- Mapt: located in, IDA PMID:17114649
- Mib1: is active in, EXP (part of glutamatergic synapse; part of cerebral cortex) PMID:17728463; EXP (part of glutamatergic synapse; part of forebrain) PMID:17728463; EXP (part of glutamatergic synapse; part of hippocampal formation) PMID:17728463; IDA (part of glutamatergic synapse; part of cerebral cortex) PMID:17728463; 5 more
- Mink1: located in, IEA; ISO
- Mir132: located in, IDA PMID:22897173
- Mir134: located in, IDA PMID:22897173
- Mir99a: located in, IDA PMID:22897173
- Mpp2: located in, EXP PMID:26880549; ISS; IEA; ISO
- Myo6: is active in, IDA (part of glutamatergic synapse; part of hippocampal formation) PMID:15657400; IMP (part of glutamatergic synapse; part of hippocampal formation) PMID:15657400
- Nck2: located in, IEA; ISO PMID:17310244
- Ncs1: located in, ISS; IEA
- Nefh: located in, IDA PMID:17114649
- Nefm: located in, IDA PMID:17114649
- Negr1: is active in, IBA; ISO; IEA | located in, ISO
- Neto1: located in, IDA PMID:19243221; IDA (part of brain) PMID:21734292
- Neto2: located in, IDA (part of brain) PMID:21734292
- Neurl1a: is active in, IDA (part of glutamatergic synapse; part of hippocampal formation) PMID:22153079; IEP (part of glutamatergic synapse; part of hippocampal formation) PMID:22153079; IBA | located in, IDA PMID:22153079; IEA
- Ngfr (nerve growth factor receptor (TNFR superfamily, member 16)): located in, IDA PMID:24069373
- Ntrk2 (neurotrophic tyrosine kinase, receptor, type 2): is active in, IBA | located in, IDA (part of brain) PMID:15601948; IDA (part of hippocampus) PMID:24069373; EXP PMID:27457814; IEA
- Opcml (opioid binding protein/cell adhesion molecule-like): is active in, IBA; ISO | located in, ISO
- Pak1: is active in, IDA (part of glutamatergic synapse; part of forebrain) PMID:15182717; IEP (part of glutamatergic synapse; part of forebrain) PMID:15182717 | located in, IDA PMID:17114649
- Pak2: is active in, IDA (part of glutamatergic synapse; part of forebrain) PMID:15182717; IEP (part of glutamatergic synapse; part of forebrain) PMID:15182717
- Pak3: is active in, IDA (part of glutamatergic synapse; part of forebrain) PMID:15182717; IEP (part of glutamatergic synapse; part of forebrain) PMID:15182717
- Pak6: is active in, EXP (part of hippocampal formation) PMID:25211037; IDA (part of hippocampal formation) PMID:25211037
- Palm: located in, IDA PMID:17114649
- Pclo: located in, IDA PMID:17114649
- Pde4b: located in, IDA PMID:18983980
- Pdpk1: located in, IDA PMID:17114649
- Pick1: is active in, IBA | located in, IDA PMID:24069373; IEA; ISO
- Pip5k1c: is active in, IDA (part of glutamatergic synapse; part of hippocampal formation) PMID:22243752; IEP (part of glutamatergic synapse; part of hippocampal formation) PMID:22243752; IMP (part of glutamatergic synapse; part of hippocampal formation) PMID:22243752
- Pja2: is active in, ISO; IEA | located in, ISS; IEA
- Pkp4: located in, IDA PMID:17114649
- Plcb4: is active in, IDA (part of cerebellum) PMID:15579147; IEP (part of cerebellum) PMID:15579147 | located in, IDA (part of cerebellum) PMID:15579147
- Plekha5: is active in, EXP (part of glutamatergic synapse; part of hippocampal formation) PMID:28935861; IDA (part of glutamatergic synapse; part of hippocampal formation) PMID:28935861
- Ppp1r9b: is active in, IBA; ISO; IEA | located in, ISS; IEA; ISO
- Prickle1: is active in, IDA PMID:34613779; IBA
- Prickle2: is active in, IDA PMID:21324980; IEP PMID:21324980; IDA PMID:34613779 | located in, ISS; IEA; ISO
- Prkcg: located in, IDA PMID:17114649
- Prkn: located in, EXP PMID:11122330; IEA
- Prr12: located in, EXP PMID:26163108; IEA
- Psd: located in, IDA (part of hippocampal neuron; part of dendrite) PMID:24261326
- Rgs14: is active in, IDA (part of glutamatergic synapse; part of hippocampal formation) PMID:20837545 | located in, IDA PMID:20837545; IEA
- Rims1: located in, IDA PMID:17114649
- Rnf112: located in, IDA PMID:26212327; IEA
- Rock2 (Rho-associated coiled-coil containing protein kinase 2): is active in, IDA (part of cerebellum) PMID:22986902
- Rpl18a: is active in, EXP (part of hippocampal formation) PMID:25211037; IDA (part of hippocampal formation) PMID:25211037; ISO
- Rpl30: is active in, EXP (part of hippocampal formation) PMID:25211037; IDA (part of hippocampal formation) PMID:25211037; IEA; ISO
- Rpl6: is active in, EXP (part of brain) PMID:15169875; IDA (part of brain) PMID:15169875
- Rps6kc1: is active in, EXP (part of hippocampal formation) PMID:25211037; IDA (part of hippocampal formation) PMID:25211037
- Rtn4: is active in, IBA | located in, IDA PMID:17114649
- Rusc1: located in, EXP PMID:22404429; IEA
- Sema4c: located in, IDA PMID:11134026
- Sh2d5: is active in, IBA | located in, IDA PMID:25331951; IEA
- Shank1: is active in, IDA (part of glutamatergic synapse; part of hippocampal formation) PMID:18272690; IBA | located in, IDA PMID:18272690; ISS; IEA; ISO
- Shank2: is active in, ISO | located in, ISS; IEA
- Shank3: is active in, IBA; ISO | located in, ISS; IEA; ISO
- Shisa6: is active in, IBA | located in, IDA PMID:26931375
- Shisa7: is active in, IBA | located in, IDA PMID:29199957
- Sigmar1: is active in, IBA | located in, IDA PMID:20167253; IEA; ISO
- Slc8a1: located in, IMP (part of CA1 field of hippocampus) PMID:29274751
- Slc8a2: located in, IMP (part of CA1 field of hippocampus) PMID:29274751
- Slc8a3 (solute carrier family 8 (sodium/calcium exchanger), member 3): located in, IMP (part of CA1 field of hippocampus) PMID:29274751
- Snx1: located in, IDA (part of hippocampal neuron; part of dendrite) PMID:24261326
- Sorcs2: located in, IDA PMID:27457814
- Sorcs3: located in, IDA PMID:24069373; IEA
- Spock1: is active in, IDA PMID:8626787; IDA (part of cerebellum) PMID:8626787; IDA (part of hippocampal formation) PMID:8626787
- Sptbn1: located in, IDA PMID:17114649
- Srcin1: is active in, IBA | located in, IDA PMID:17114649; ISS; IEA; ISO
- Srgap2: is active in, IDA (part of glutamatergic synapse; part of cerebral cortex) PMID:22559944 | located in, IDA PMID:22559944; IEA
- Syn1: located in, IDA PMID:17114649
- Syn2 (synapsin II): located in, IDA PMID:17114649
- Syn3: located in, IDA PMID:17114649
- Syndig1: located in, IDA PMID:20152115
- Syngap1: located in, IDA PMID:17114649
- Synpo: located in, EXP PMID:9314539; IEA; ISO
- Syt11: located in, IDA PMID:30808661; IEA; ISO
- Tacc3: is active in, IDA (part of glutamatergic synapse; part of hippocampal formation) PMID:11980711; IEP (part of glutamatergic synapse; part of hippocampal formation) PMID:11980711
- Tmem108: is active in, IBA | located in, IDA PMID:28096412; IEA
- Tsc1: is active in, EXP (part of hippocampal formation) PMID:25211037; IDA (part of hippocampal formation) PMID:25211037
- Ube3b: located in, EXP PMID:32249816; IEA
- Usp8: is active in, IBA; ISO; IEA
- Vhl: is active in, IDA (part of glutamatergic synapse; part of hippocampal formation) PMID:26972007; IEP (part of glutamatergic synapse; part of hippocampal formation) PMID:26972007
- Vps35 (VPS35 retromer complex component): located in, IDA PMID:17114649
- Zdhhc2: is active in, ISO | located in, ISS; IEA; ISO

Genes annotated directly: located in, ISS; ISO (4):
Fmr1, Dlg3, Ptk2b, Cdk5r1

Genes annotated directly: located in, ISS; IEA; ISO (19):
Pdlim5 Sema4f Dnm2 Atp7a Zdhhc15 Dtnb Baalc Dbnl Sipa1l1 Gper1 Ptprs Nptn Grin3a Git1 Pten Cdk5 Nsmf Nlgn1 Arc

Genes annotated directly: is active in, ISO (48):
- Pcbp2 (poly(rC) binding protein 2)
- Baiap2 (brain-specific angiogenesis inhibitor 1-associated protein 2)
- Ppfia2 (protein tyrosine phosphatase, receptor type, f polypeptide (PTPRF), interacting protein (liprin), alpha 2)
- Syncrip (synaptotagmin binding, cytoplasmic RNA interacting protein)
- Rpl10a (ribosomal protein L10A)
- Rapgef4 (Rap guanine nucleotide exchange factor (GEF) 4)
- Hnrnpa2b1 (heterogeneous nuclear ribonucleoprotein A2/B1)
- Arpc5 (actin related protein 2/3 complex, subunit 5)
- Samd4 (sterile alpha motif domain containing 4)
- Apbb1 (amyloid beta precursor protein binding family B member 1)
- D1Pas1 (DNA segment, Chr 1, Pasteur Institute 1)
- Strn (striatin, calmodulin binding protein)
- Chmp2b (charged multivesicular body protein 2B)
- Dnajb1 (DnaJ heat shock protein family (Hsp40) member B1)
- Sharpin (SHANK-associated RH domain interacting protein)
- Rps19 (ribosomal protein S19)
- Hnrnph1 (heterogeneous nuclear ribonucleoprotein H1)
- Prkcz (protein kinase C, zeta)
- Vamp2 (vesicle-associated membrane protein 2)
- Agap3 (ArfGAP with GTPase domain, ankyrin repeat and PH domain 3)
- Mapk1 (mitogen-activated protein kinase 1)
- Rpl5 (ribosomal protein L5)
- Pdlim4 (PDZ and LIM domain 4)
- Rpl4 (ribosomal protein L4)
- Rps27 (ribosomal protein S27)
- Rpl7 (ribosomal protein L7)
- Gpsm2 (G-protein signalling modulator 2 (AGS3-like, C. elegans))
- Tanc2 (tetratricopeptide repeat, ankyrin repeat and coiled-coil containing 2)
- Rps6ka1 (ribosomal protein S6 kinase A1)
- Rbmx (RNA binding motif protein, X chromosome)
- Ube2v1 (ubiquitin-conjugating enzyme E2 variant 1)
- Tsc2 (TSC complex subunit 2)
- Arrb1 (arrestin, beta 1)
- Phb2 (prohibitin 2)
- Hnrnpm (heterogeneous nuclear ribonucleoprotein M)
- Nckap1 (NCK-associated protein 1)
- Pura (purine rich element binding protein A)
- Capn1 (calpain 1)
- Stat3 (signal transducer and activator of transcription 3)
- Hnrnpd (heterogeneous nuclear ribonucleoprotein D)
- Crtc1 (CREB regulated transcription coactivator 1)
- Dgkz (diacylglycerol kinase zeta)
- Numb (NUMB endocytic adaptor protein)
- Arrb2 (arrestin, beta 2)
- Rplp0 (ribosomal protein lateral stalk subunit P0)
- Cyld (CYLD lysine 63 deubiquitinase)
- Pcdh7 (protocadherin 7)
- Chmp4b (charged multivesicular body protein 4B)

Genes annotated directly: located in, ISO (18):
Cacna1c, Dnm3, Picalm, Snap91, Gria4, Gria3, Exoc4, Abi3bp, Cast, Cadm1, Erc1, Flrt3, Erbb4, Napb, Prr7, Nsf, Igsf11, Syp

Genes annotated directly: located in, IEA (8):
- Dlgap2 (DLG associated protein 2)
- Frmpd2 (FERM and PDZ domain containing 2)
- Gopc (golgi associated PDZ and coiled-coil motif containing)
- Lzts1 (leucine zipper, putative tumor suppressor 1)
- Ppp1ca (protein phosphatase 1 catalytic subunit alpha)
- Psd3 (pleckstrin and Sec7 domain containing 3)
- Slc30a1 (solute carrier family 30 (zinc transporter), member 1)
- Tanc1 (tetratricopeptide repeat, ankyrin repeat and coiled-coil containing 1)

Genes annotated directly: is active in, ISO; IEA (18):
- Abl1 (Abl proto-oncogene 1, non-receptor tyrosine kinase)
- Amot (angiomotin)
- Brsk1 (BR serine/threonine kinase 1)
- Ddx3x (DEAD box helicase 3, X-linked)
- Dynll2 (dynein light chain LC8-type 2)
- Hnrnpa3 (heterogeneous nuclear ribonucleoprotein A3)
- Hnrnph2 (heterogeneous nuclear ribonucleoprotein H2)
- Map2k1 (mitogen-activated protein kinase kinase 1)
- Mdm2 (MDM2 proto-oncogene)
- Pcbp1 (poly(rC) binding protein 1)
- Phb1 (prohibitin 1)
- Rpl23 (ribosomal protein L23)
- Sh3kbp1 (SH3-domain kinase binding protein 1)
- Slc6a9 (solute carrier family 6 (neurotransmitter transporter, glycine), member 9)
- Snap47 (synaptosomal-associated protein, 47)
- Sos1 (SOS Ras/Rac guanine nucleotide exchange factor 1)
- Syt1 (synaptotagmin I)
- Tamalin (trafficking regulator and scaffold protein tamalin)

Genes annotated directly: located in, ISO; IEA (6):
Abhd17a, Dmd, Epha4, Mtmr2, P2ry1, Prnp

Genes annotated directly: is active in, IBA (13):
Abr, Add1, Akap5, Camk2d, Nos1, Rtn1, Rtn2, Rtn3, Samd14, Scrib, Shisa8, Shisa9, Usp50

Genes annotated directly: is active in, ISO | located in, IEA (4):
- Anks1b (ankyrin repeat and sterile alpha motif domain containing 1B)
- Cpeb1 (cytoplasmic polyadenylation element binding protein 1)
- Iqsec2 (IQ motif and Sec7 domain 2)
- Mpdz (multiple PDZ domain crumbs cell polarity complex component)

Genes annotated directly: is active in, IEA; ISO (10):
Rps3, Rps18, Rpl14, Rpl8, Rheb, Rpl12, Rps25, Rps14, Rpl38, Rps13

Complexes and other annotated entities (1):
- Amyloid-beta protein 42 oligomeric complex: located in, IDA PMID:19242475

Further genes annotated to more specific terms (133):
Actn2, Adam22, Adgrb3, Adra2a, Adra2c, Afdn, Akap9, Anp32e, Asic1, Asic2, Atp2b2, Cacng2, Cacng3, Cacng4, Cacng7, Cask, Cdkl5, Celsr3, Cfl1, Chrm1, Chrm3, Chrm4, Cit, Crhr1, Csmd2,
Ctnnb1, Ctnnd1, Dagla, Dcc, Dgkb, Dicer1, Drd3, Drd5, Efnb2, Efnb3, Elfn1, Elfn2, Epha7, Fgf22, Gapdh, Gapdhrt, Gapdhrt2, Gpr158, Grid1, Grid2, Grid2ip, Grik3, Grik4, Grik5, Grin2c,
Grin2d, Grin3b, Grm5, Gsg1l, Hspb1, Igsf21, Igsf9, Il1rapl1, Ina, Itga8, Kcnh1, Kcnk2, Kcnt1, Lin7a, Lin7b, Lin7c, Lrfn1, Lrfn2, Lrfn3, Lrfn4, Lrfn5, Lrp1, Lrp8, Lrrc15, Lrrc4,
Lrrc4b, Lrrc4c, Lrrtm2, Lrrtm3, Lrrtm4, Mdga1, Mdga2, Mmp9, Nectin3, Neo1, Nlgn4l, Notch1, Notch2, Nr3c1, Nr3c2, Nrcam, Nrg1, Nsg2, Ntm, Olfm1, Olfm2, Oprd1, P2rx2, P2rx4, Pacsin1,
Pde10a, Plppr4, Prrt1, Prrt2, Ptprf, Ptpro, Ptprt, Ptprz1, Rgs7bp, Rgs9, Rnf10, Robo2, Ryk, Scn8a, Sema4b, Sh3gl1, Sh3gl3, Sipa1l2, Slc16a7, Slitrk1, Slitrk3, Slitrk5, Sorcs1, Stx1a, Tiam1,
Tmem240, Tnik, Trappc4, Usp32, Vangl2, Vdac1, Wrap53, Wwc1

GO term: postsynaptic density
An electron dense network of proteins within and adjacent to the postsynaptic membrane of an asymmetric, neuron-neuron synapse. Its major components include neurotransmitter receptors and the proteins that spatially and functionally organize them such as anchoring and scaffolding molecules, signaling enzymes and cytoskeletal components.
Identifier: GO:0014069
Synonyms: neuronal postsynaptic density; post synaptic density; post-synaptic density
Parent terms: is a postsynaptic specialization; part of asymmetric synapse
Child terms with annotated genes: postsynaptic density membrane (169); postsynaptic density, intracellular component (57); glutamatergic postsynaptic density (2)
